Organism: Homo sapiens
Source: ChEA3 tissue library, innate immunity
Content: genes co-expressed with the factor in samples of this tissue

Co-expressed genes (300):
HEATR1, UTP20, EPRS1, WDR3, SRPK1, NUP153, PRKDC, NUP205, BAZ1B, HSP90AB1, CSE1L, VIRMA, ATAD2, DHX9, AP1G1, UBE3C, GEMIN5, IPO7, PDS5A, LRPPRC, ZHX1, KIF14, TBX20, WRN, KNL1,
CDC25A, ANAPC1, DDX21, ASPM, TOP2A, PUS7, XRN2, STIL, TOPBP1, UBA2, CENPF, SF3B3, DUSP5P1, ICE1, DNM1L, XPO5, SUZ12, TASOR2, DHX15, MTREX, XPO1, ATP2A2, TAF5L, RP11-415I12.2, NCAPG2,
HMMR, TOMM70, RUMY3, TPX2, NUP155, PBK, SMC2, CDCA2, ARHGAP11A, PAICS, AURKA, CAND1, TMPO, URB1, RP11-603J24.9, NDC1, HSPA8, ESYT2, XK, NFYA, PDCD11, RAB3GAP2, NCAPD3, ABCB10, NAT10,
URB2, KPNA2, CIP2A, POLQ, NAA15, MCM4, BCLAF1, LBR, MKI67, PRAC2, THAP12, SIGLEC29P, VARS1, BUB1, KIF2C, MED1, EDEM3, CNOT1, MNX1, PRPF8, SIGLEC28P, CENPE, TTK, KIF11, INCENP,
KPNB1, DDX18, SNX18P7, TFDP1, NUF2, ATL2, BUB1B, TRRAP, NOM1, NSUN2, GART, CCAR1, GINS1, PRC1, CCDC68, ONECUT2, NUP160, DLGAP5, ANLN, TICRR, NOLC1, ACLY, CTPS1, HSPD1, MPHOSPH9,
CCT2, NCAPD2, LARP4, DEPDC1, NOL11, SUPT16H, CCT5, ARFGEF1, TIMELESS, ZFP91, PPAT, BRCA1, ZNF146, SHCBP1, PRR11, DNAJC21, UHMK1, SGO2, IFITM5, HNRNPC, NCAPG, KIF20B, GMPS, MTDH, FAM81A,
CEP55, BRIX1, MTHFD1L, RP11-540B6.3, PAPOLA, CYB5B, GTF2I, CCT3, PARP1, IREB2, POGK, PARPBP, RP11-551L14.8, SMC4, CASP8AP2, GTSF1, RAD21, PRMT3, DLX1, TRDC, USP1, PGAM5, KNTC1, MCCC2, RFWD3,
TUBB, AC005682.6, ERLEC1P1, RINT1, POLR3B, RBL1, POLR2B, SLFN13, MCM8, SMARCC1, MDC1, SENP1, USP10, KIF18A, MTPN, TRDJ3, DNA2, ZFR, TCP1, USP7, CTCF, GLT1D1, TARS1, RPL12P10, RP11-381E24.1,
AQR, SELENOI, KIF15, SDAD1, PAK2, ZC3H11A, RP11-599J14.2, PLK4, U2SURP, ANKRD17, BRI3BP, HOXB4, TASOR, INTS13, RP11-325P15.1, WDR75, CDC27, NEK2, EEF1A1, GSPT1, MBTPS1, NKD2, LARP1, SCAF11, DKC1,
GAS2, WNT10B, NUP133, SKA3, ABCE1, CEP350, MND1, ALDH1L2, NRDC, GCN1, GNL3, WDHD1, DCAF1, XPO4, CAPRIN1, ZNF705EP, PRRC2C, DDN, ZNF473, DCLRE1A, DDX46, ECT2, CDC6, BORA, ORC1,
API5, CTD-2561J22.2, PRPF40A, TXLNG, TSSK5P, SPDL1, TRDJ2, TRDJ4, SYNCRIP, CCT6A, SLC10A5, BAIAP2L1, MTRR, TTF2, MDN1, NUSAP1, QTRT2, TGS1, LCT, FOXJ3, TMED8, TPP2, SRSF1, FANCB, EIF4G2,
USP45, TCL1B, UTP4, TRUB1, POP1, METAP1D, ODC1, MCM6, CS, SACM1L, MED23, PPP1CC, RPRD2, RP11-520B13.8, AMMECR1, FANCM, EPB41L2, PRP4K, C12orf75, NKRF, UBR5, CDCA8, SMARCAD1, NIP7, XPO7

Transcription factor: AHCTF1 (AT-hook containing transcription factor 1)
